# lipid droplet

Organism: Saccharomyces cerevisiae S288C
Source: Gene Ontology annotations
Aspect: cellular component
Evidence codes: EXP inferred from experiment; HDA high-throughput direct assay; IBA biological aspect of ancestor; IDA direct assay; IEA electronic annotation

An intracellular non-membrane-bounded organelle comprising a matrix of coalesced lipids surrounded by a phospholipid monolayer. May include associated proteins.

Genes annotated directly (68):
- ALG14 (N-acetylglucosaminyldiphosphodolichol N-acetylglucosaminyltransferase anchoring subunit ALG14): located in, IDA PMID:39025454
- ANR2 (Anr2p): is active in, IBA | located in, IDA PMID:24868093; IEA
- ATF1 (alcohol O-acetyltransferase): located in, IDA PMID:15042596; EXP PMID:25093817; EXP PMID:28497697; IEA
- ATF2 (alcohol O-acetyltransferase): located in, EXP PMID:25093817; IEA
- ATG8 (ubiquitin-like protein ATG8): is active in, IDA PMID:28003432
- AYR1 (acylglycerone-phosphate reductase): is active in, IBA | located in, EXP PMID:10515935; IDA PMID:10617610; EXP PMID:21820081; IDA PMID:24868093; 1 more
- CAB5 (putative dephospho-CoA kinase): located in, IDA PMID:24868093
- CLB3 (B-type cyclin CLB3): located in, IDA PMID:32553169
- CSR1 (Csr1p): located in, IDA PMID:17803462
- CST26 (putative acyltransferase): located in, HDA PMID:14562095; EXP PMID:14562106; EXP PMID:20694142; IEA
- DGA1 (diacylglycerol O-acyltransferase): located in, IDA PMID:11751830; EXP PMID:14562095; EXP PMID:21820081; IDA PMID:24868093; 1 more
- EHT1 (medium-chain fatty acid ethyl ester synthase/esterase): located in, IDA PMID:10515935; IDA PMID:24868093
- ENV9 (Env9p): is active in, IDA PMID:28540421 | located in, HDA PMID:14562095; IEA
- ERG1 (squalene monooxygenase): located in, IDA PMID:24868093; IDA PMID:9450962; IEA
- ERG27 (3-keto-steroid reductase): is active in, IBA | located in, EXP PMID:12119386; EXP PMID:12842197; EXP PMID:15716577; IDA PMID:24868093; 1 more
- ERG6 (sterol 24-C-methyltransferase): located in, IDA PMID:10515935; IDA PMID:24868093
- ERG7 (lanosterol synthase ERG7): is active in, IBA | located in, IDA PMID:10515935; IDA PMID:11706015; IDA PMID:24868093; IEA
- FAA1 (long-chain fatty acid-CoA ligase FAA1): is active in, IBA | located in, IDA PMID:10515935; EXP PMID:21820081; IDA PMID:24868093; IEA
- FAA3 (long-chain fatty acid-CoA ligase FAA3): is active in, IBA
- FAA4 (long-chain fatty acid-CoA ligase FAA4): is active in, IBA | located in, IDA PMID:10515935; EXP PMID:21820081; IDA PMID:24868093; IDA PMID:34161133; 1 more
- FAS1 (tetrafunctional fatty acid synthase subunit FAS1): located in, IDA PMID:17803462
- FAT1 (long-chain fatty acid transporter FAT1): is active in, IBA | located in, IDA PMID:10515935; EXP PMID:21820081; IDA PMID:24868093; IEA
- GPT2 (bifunctional glycerol-3-phosphate/glycerone-phosphate O-acyltransferase GPT2): located in, IDA PMID:22267742; EXP PMID:31421179; IDA PMID:9401016; IEA
- HFD1 (hexadecenal dehydrogenase): located in, HDA PMID:14562095; IDA PMID:24868093; IEA
- LDB16 (Ldb16p): located in, HDA PMID:14562095; IDA PMID:24434579; IEA
- LDH1 (triacylglycerol lipase): located in, IDA PMID:21478430; IDA PMID:24868093; IEA
- LDM1 (myosin adaptor LDM1): is active in, IDA PMID:41201089
- LDO16 (Ldo16p): is active in, IDA PMID:29187528 | located in, EXP PMID:14562095; EXP PMID:21748599; EXP PMID:21820081; EXP PMID:26572621; 1 more
- LDO45 (Ldo45p): is active in, IDA PMID:29187528 | located in, IEA
- LDS1 (Lds1p): is active in, IBA | located in, HDA PMID:24390141; IEA
- LDS2 (Lds2p): is active in, IBA | located in, EXP PMID:14562095; EXP PMID:23966878; HDA PMID:24390141; IEA
- LEC1 (Lec1p): located in, EXP PMID:36354737; IEA
- LOA1 (lysophosphatidic acid acyltransferase LOA1): located in, IDA PMID:21820081; IDA PMID:22090344; IEA
- LPL1 (putative hydrolase): is active in, IBA | located in, IDA PMID:10515935; IDA PMID:24868093; IDA PMID:25014274; IEA
- LRO1 (phospholipid:diacylglycerol acyltransferase): located in, IDA PMID:22454508
- MTC4 (Mtc4p): located in, IDA (existence overlaps cellular response to glucose stimulus) PMID:27663510
- NEM1 (Nem1-Spo7 phosphatase catalytic subunit NEM1): located in, IDA PMID:26275961
- NTE1 (lysophospholipase): located in, EXP PMID:24868093; IEA
- NUS1 (ditrans,polycis-polyprenyl diphosphate synthase): located in, IDA PMID:10515935; HDA PMID:14690591; HDA PMID:24390141; IDA PMID:24868093; 1 more
- PAH1 (phosphatidate phosphatase PAH1): located in, IDA PMID:26275961
- PDR16 (phosphatidylinositol transporter): located in, IDA PMID:12869188; IDA PMID:24403601; IEA
- PGC1 (phosphatidylglycerol phospholipase): located in, IDA PMID:12514182; IDA PMID:24868093; IEA
- PIL1 (lipid-binding protein PIL1): located in, IEA
- PLN1 (Pln1p): located in, IDA PMID:10515935; IDA PMID:24868093; IEA
- PSD1 (phosphatidylserine decarboxylase 1): located in, IDA PMID:34818062; IEA
- RER2 (ditrans,polycis-polyprenyl diphosphate synthase): is active in, IBA | located in, IDA PMID:24868093
- RRT8 (Rrt8p): is active in, IBA | located in, HDA PMID:14562095; IEA
- SAY1 (steryl deacetylase): located in, IDA PMID:24868093
- SEI1 (seipin): located in, IDA PMID:24434579
- SLC1 (1-acylglycerol-3-phosphate O-acyltransferase SLC1): located in, IDA PMID:10515935; EXP PMID:18154737; EXP PMID:21820081; IDA PMID:24868093; 1 more
- SNA2 (Sna2p): located in, IEA
- SPS4 (Sps4p): located in, HDA PMID:24390141
- SRT1 (ditrans,polycis-polyprenyl diphosphate synthase): is active in, IBA | located in, IDA PMID:11442630; HDA PMID:24390141; IEA
- TDH1 (glyceraldehyde-3-phosphate dehydrogenase (phosphorylating) TDH1): located in, IDA PMID:10515935; IEA
- TDH2 (glyceraldehyde-3-phosphate dehydrogenase (phosphorylating) TDH2): located in, IDA PMID:10515935; IEA
- TDH3 (glyceraldehyde-3-phosphate dehydrogenase (phosphorylating) TDH3): located in, IDA PMID:10515935; IEA
- TGL1 (sterol esterase): located in, IDA PMID:10515935; IDA PMID:15713625; EXP PMID:15922657; EXP PMID:21820081; 4 more
- TGL3 (bifunctional triglyceride lipase/lysophosphatidylethanolamine acyltransferase): located in, IDA PMID:10515935; EXP PMID:12682047; IDA PMID:16267052; EXP PMID:21820081; 4 more
- TGL4 (triacylglycerol lipase): located in, HDA PMID:14562095; IDA PMID:16135509; IDA PMID:16267052; EXP PMID:19150427; 5 more
- TGL5 (triacylglycerol lipase): located in, HDA PMID:14562095; IDA PMID:16135509; EXP PMID:21820081; IDA PMID:24868093; 2 more
- TLD1 (triglyceride-associated lipolysis regulator TLD1): is active in, IDA PMID:37889293 | located in, HDA PMID:14562095; IEA
- TMA19 (Tma19p): is active in, IDA (existence overlaps cellular response to heat) PMID:28386457
- TSC10 (3-dehydrosphinganine reductase): located in, IDA PMID:24868093
- UBX2 (Ubx2p): located in, IDA PMID:22454508; IDA PMID:24868093
- YEH1 (sterol esterase): located in, HDA PMID:14562095; IDA PMID:15713625; IEA
- YIM1 (Yim1p): located in, IDA PMID:10515935; IDA PMID:24868093; IEA
- YJU3 (acylglycerol lipase): located in, IDA PMID:10515935; IDA PMID:20554061; EXP PMID:21820081; IDA PMID:24868093; 1 more
- YPR147C (bifunctional triacylglycerol lipase/ester hydrolase): is active in, IBA | located in, IDA PMID:24868093; IEA

Complexes and other annotated entities (4):
- Dehydrodolichyl diphosphate synthase complex variant SRT1: located in, IDA PMID:11442630
- Seipin complex: located in, IDA PMID:24434579
- Phosphatidylinositol transporter complex: located in, IDA PMID:24403601
- Dehydrodolichyl diphosphate synthase complex variant RER2: is active in, IDA PMID:24868093

Identifier: GO:0005811
Synonyms: adiposome; lipid body; lipid particle
Parent terms: is a intracellular membraneless organelle
Child terms with annotated genes: ascus lipid droplet (1)
